Transcription factor: ZFP62 (ZFP62 zinc finger protein)
Species: Homo sapiens
Database: ChEA3 tissue library, ovary
Content: genes co-expressed with the factor in samples of this tissue

Co-expressed genes (300):
CANX, ZNF33A, RBM27, ZC3H11A, ZNF664, ZNF644, DDX6, ADNP, SLC25A36, CNOT6, KDM3B, ZNF146, ZNF770, LRPPRC, ZNF879, ADAR, ZKSCAN8, DENND11, IRF2BP2, SP3, ZMYM4, PHIP, AFTPH, RAB22A, UBXN7,
FAM20B, RYBP, CREB1, ARHGAP5, ZBTB44, SIX4, SF3B1, EFCAB14, RBM12B, ZNF148, ASXL2, NSD1, LMAN1, NUCKS1, ZBTB33, ZNF322, CGGBP1, MTX3, CCNI, PUM2, TRMT1L, RBBP4, TOMM20, GTF2I, ESRP1,
ZNF572, ZNF107, FAM8A1, DDX17, EPCAM, ICE1, PRKCI, ZNF518A, MSL2, RPS4X, CLOCK, SERP1, XPO1, KRIT1, CSNK2A1, H3-3A, RLIM, ATL2, PREPL, CFAP97, PATJ, UBE3A, SH3YL1, ZNF24, TASOR2,
ZNF800, MAT2B, PDIK1L, OXR1, DDI2, PPP4R2, CUL1, TOMM70, ZNF680, TBL1XR1, USP1, TC2N, RIF1, PPM1A, NUP205, CAPRIN1, PDIA3, OGT, RAD21, RBAK, SLC30A9, CTNND1, STRN, HOOK1, GABPA,
EIF2AK2, WASL, PCMTD2, LMBR1, AL590762.10, GPBP1L1, ZMYM2, FNBP1L, RPL30, RP11-496H1.1, NCKAP1, POLR2M, PPP3R1, UBE2D2, UBTD2, TMEM248, LRRC58, MTPN, PIK3CB, RIMOC1, PDS5A, SAP30L, PPP4R3A, MSH2, RDH14,
KMT5B, RPS27, HNRNPU, ZBTB41, RAB11FIP2, ATF7IP, MKLN1, SPIN1, ZNF292, G3BP1, LRBA, ZBTB10, ALG10B, AP000769.1, BIRC6, KIAA0232, RALGAPB, PIK3R4, PSME4, RP11-301M17.2, NACA, CEP57, UBXN2B, PLCG2, UBN2,
TAS2R12P, VEZF1, MBOAT2, MRPS30, TM9SF2, MACROH2A1, PIK3CA, HIPK3, AC003989.3, HNRNPLL, ZNF117, ABI2, USP51, RP11-255H23.5, NEO1, HSPE1P11, CHD4, PURB, SHROOM3, SLC38A1, CEP68, FEM1B, USP7, GLRX5, THADA,
ZNF91, YTHDF2, REST, EIF4B, AHCYL1, RPS20, BAG5, NAA50, ZNF721, HNRNPH1, TM9SF3, RLF, ZNF138, CEP70, DCUN1D1, ITCH, RMP64, SIKE1, ATRN, KLF3, FBXO34, IL13RA1, ADGRA3, TIA1, NDUFB4P6,
GPBP1, PHF20L1, RAB2A, CHML, HDGF, TTC3, EXOC1, MOB1A, AC009237.11, MAN1A2, RBM39, FOXN2, RP11-403I13.10, PAIP1, UBE2H, LARS1, ZZZ3, ZNF704, ZMYM1, SUCO, CAPN7, INTS14, HAPSTR1, CERS6, ARL5A,
HEATR1, EFR3A, XRCC5, ATXN7L3B, DCTN4, API5, LRRC8D, ZNF623, MEX3C, BICRAL, IQGAP1, UQCRC2, AP001052.1, ZHX1, CD46, ATOSA, FAM149B1, MAL2, EIF3E, ZNF808, MTUS1, EIF1AX, PUM1, CAND1, BNIP3P40,
NUDT3, EIF3H, AVL9, POLR2B, ERBB3, EXOC4, RPL10A, RPL37, TMEM260, ESR1, RBPJ, MINDY2, FBXO11, DTX3L, RP11-458F8.1, OSGEPL1, MAP9, AC104058.1, KLHL24, RICTOR, FBXO21, ZNF33B, BEND7, SPRY1, RAB6A,
GALNT3, TSPAN3, PARP14, NET1, KDM6A, ZNF594, GOLPH3, CTDSPL2, THNSL1, ZMYND11, EPC2, OMA1, IREB2, MTND2P2, CREBRF, GRPEL2, SPAST, CRNKL1, TMED2, MYO5C, AHNAK, SORT1, GTF2IP4, TMED10, WDR48
